# amyotrophic lateral sclerosis

Organism: Saccharomyces cerevisiae S288C
Source: Alliance of Genome Resources disease annotations
Evidence codes: IEA electronic annotation; IMP mutant phenotype; ISS sequence or structural similarity

A motor neuron disease that is characterized by muscle spasticity, rapidly progressive weakness due to muscle atrophy, difficulty in speaking, swallowing, and breathing.

Associated genes (38):
- CCS1 (copper chaperone CCS1): implicated via orthology, IEA based on CCS (Hsa) | implicated, ISS based on CCS (Hsa) PMID:11027581
- YPK9 (putative acid anhydride hydrolase): implicated, IMP PMID:32954262; ISS based on ATP13A2 (Hsa) PMID:32954262
- RIM11 (serine/threonine protein kinase RIM11): implicated via orthology, IEA based on GSK3A (Hsa), GSK3B (Hsa)
- MET13 (methylenetetrahydrofolate reductase (NAD(P)H) MET13): implicated via orthology, IEA based on MTHFR (Hsa)
- PBP1 (Pbp1p): implicated via orthology, IEA based on ATXN2 (Hsa)
- DSK2 (ubiquitin domain-containing protein DSK2): implicated via orthology, IEA based on UBQLN2 (Hsa), Ubqn (Dme), ubql-1 (Cel)
- PTP3 (tyrosine protein phosphatase PTP3): marker via orthology, IEA based on Ptprz1 (Rno)
- SMF3 (putative divalent metal ion transporter SMF3): implicated via orthology, IEA based on SLC11A2 (Hsa)
- AAT2 (aspartate transaminase AAT2): implicated via orthology, IEA based on GOT1 (Hsa)
- MRK1 (putative serine/threonine protein kinase MRK1): implicated via orthology, IEA based on GSK3A (Hsa), GSK3B (Hsa)
- NHP10 (Nhp10p): implicated via orthology, IEA based on TFAM (Hsa)
- PUB1 (Pub1p): implicated, ISS based on TIA1 (Hsa) PMID:37509182
- SOD1 (superoxide dismutase SOD1): implicated via orthology, IEA based on SOD1 (Hsa), Sod1 (Dme), sod-1 (Cel) | implicated, IMP PMID:27656112; IMP PMID:28768772; IMP PMID:37182284; 11 more | marker via orthology, IEA based on SOD1 (Hsa)
- MTR4 (ATP-dependent RNA helicase MTR4): marker via orthology, IEA based on MTREX (Hsa)
- TAD1 (tRNA-specific adenosine deaminase): implicated via orthology, IEA based on Adarb1 (Mmu)
- MET12 (methylenetetrahydrofolate reductase (NAD(P)H) MET12): implicated via orthology, IEA based on MTHFR (Hsa)
- SCS2 (phosphatidylinositol-binding protein SCS2): implicated via orthology, IEA based on VAPB (Hsa), Vap33 (Dme), vpr-1 (Cel)
- ABF2 (DNA-binding protein ABF2): implicated via orthology, IEA based on HMGB1 (Hsa)
- RPT3 (proteasome regulatory particle base subunit RPT3): implicated via orthology, IEA based on Psmc4 (Mmu)
- CDC48 (AAA family ATPase CDC48): implicated via orthology, IEA based on TER94 (Dme), cdc-48.1 (Cel)
- LCB1 (serine C-palmitoyltransferase LCB1): implicated, ISS based on SPTLC1 (Hsa) PMID:37509182
- NHP6A (high-mobility group nucleosome-binding protein): implicated via orthology, IEA based on HMGB1 (Hsa)
- PFY1 (profilin): implicated via orthology, IEA based on chic (Dme) | implicated, ISS based on PFN1 (Hsa) PMID:24920614
- SCS22 (phospholipid metabolism-regulating protein SCS22): implicated via orthology, IEA based on VAPB (Hsa), Vap33 (Dme), vpr-1 (Cel)
- AQY1 (Aqy1p): marker via orthology, IEA based on Aqp4 (Rno)
- HDA1 (histone deacetylase HDA1): marker via orthology, IEA based on HDAC4 (Hsa)
- CLN2 (cyclin CLN2): implicated, ISS based on CCNF (Hsa) PMID:37509182
- GOT1 (Got1p): implicated via orthology, IEA based on CG32576 (Dme)
- NOP13 (Nop13p): implicated via orthology, IEA based on HNRNPA1 (Hsa), HNRNPA2B1 (Hsa)
- STE13 (Ste13p): implicated via orthology, IEA based on DPP6 (Hsa)
- RPT6 (proteasome regulatory particle base subunit RPT6): implicated, ISS based on VCP (Hsa) PMID:28542158
- SMF1 (divalent metal ion transporter SMF1): implicated via orthology, IEA based on SLC11A2 (Hsa)
- CLN1 (cyclin CLN1): implicated, ISS based on CCNF (Hsa) PMID:37509182
- IKS1 (protein kinase IKS1): marker via orthology, IEA based on EIF2AK2 (Hsa)
- SMY1 (Smy1p): implicated, ISS based on KIF5A (Hsa) PMID:37509182
- LTE1 (mitotic regulator LTE1): implicated via orthology, IEA based on RAPGEF2 (Hsa)
- CLN3 (cyclin CLN3): implicated, ISS based on CCNF (Hsa) PMID:37509182
- SMF2 (divalent metal ion transporter SMF2): implicated via orthology, IEA based on SLC11A2 (Hsa)

Further genes annotated to more specific terms (11):
MIX17, TUB1, HRP1, SEN1, FIG4, DID4, SOD2, ERG2, NAM8, VPS54, TUB3

Identifier: DOID:332
Synonyms: ALS; AMYOTROPHIC LATERAL SCLEROSIS, TYPICAL; bulbar motor neuron disease; Charcot disease; Gehrig's disease; Gehrig disease
Parent terms: is a spinal cord disease; is a MOTOR NEURON ATROPHY; is a TDP-43 Proteinopathies
Child terms with annotated genes: amyotrophic lateral sclerosis type 8 (2); amyotrophic lateral sclerosis type 1 (3); amyotrophic lateral sclerosis type 10 (2); amyotrophic lateral sclerosis type 11 (1); amyotrophic lateral sclerosis type 13 (1); amyotrophic lateral sclerosis type 15 (1); amyotrophic lateral sclerosis type 16 (1); amyotrophic lateral sclerosis type 18 (1); amyotrophic lateral sclerosis type 20 (2); amyotrophic lateral sclerosis type 22 (2); amyotrophic lateral sclerosis type 26 (2); Juvenile Amyotrophic Lateral Sclerosis (2); Frontotemporal Dementia and/or Amyotrophic Lateral Sclerosis (3)
